GO term: vacuolar membrane
Species: Dictyostelium discoideum
Database: Gene Ontology annotations
Description: The lipid bilayer surrounding the vacuole and separating its contents from the cytoplasm of the cell.
Identifier: GO:0005774
Parent terms: is a bounding membrane of organelle; part of vacuole
Child terms with annotated genes: autophagosome membrane (8); vacuolar proton-transporting V-type ATPase complex (12); contractile vacuolar membrane (35); PAS complex (1); Ragulator complex (5); lytic vacuole membrane (50)
Aspect: cellular component
Evidence codes: IBA biological aspect of ancestor; IDA direct assay; IEA electronic annotation

Genes annotated directly (2):
- cap (cyclase associated protein): located in, IDA PMID:16138906
- amtA (ammonium transporter): part of, IDA PMID:21256841

Genes annotated directly: located in, IEA (11):
- atg18 (WD repeat domain phosphoinositide-interacting family protein)
- CAX1 (DUF307 family protein)
- crtp1 (chloroquine resistance transporter-like protein)
- crtp2 (chloroquine resistance transporter-like protein)
- crtp3 (chloroquine resistance transporter-like protein)
- DDB_G0269734 (hypothetical protein)
- DDB_G0278609 (hypothetical protein)
- DDB_G0286639 (hypothetical protein)
- vatM (vacuolar ATPase transmembrane subunit)
- vatP (vacuolar ATPase proteolipid subunit)
- vps11 (7-fold repeat in clathrin and VPS proteins repeat-containing protein)

Genes annotated directly: is active in, IBA (14):
DDB_G0276259, vamp7A, ctns, DDB_G0293074, vamp7B, DDB_G0291107, DDB_G0287405, vps41, DDB_G0292056, DDB_G0275297, wdr24, DDB_G0274331, DDB_G0304683, DDB_G0271288

Further genes annotated to more specific terms (84):
dicA, mfsd1, DDB_G0283271, DDB_G0288569, DDB_G0288949, sec13, DDB_G0293712, DDB_G0289233, rab8A, cpnA, DDB_G0291948, cln3, vacB, DDB_G0276221, DDB_G0274805, DDB_G0291161, ragC, vatC, DDB_G0293236, rab2A, DDB_G0280955, p2xD, ykt6, rpkA, rab14,
DDB_G0292906, DDB_G0276673, p2xB, vatE, vatH, gol, DDB_G0292878, rabS, DDB_G0275773, mapbpip, vatF, amtB, rab11A, DDB_G0291275, DDB_G0274723, vatA, DDB_G0275301, DDB_G0274833, DDB_G0283355, vatD-2, lmpA, cln5, vatB, p2xC, p2xA,
lmpC, tipD, pcp, myoJ, Dd5P4, phgA, litaf, DDB_G0271546, DDB_G0281111, DDB_G0267590, dhcA, vatD-1, patA, bloc1s1, DDB_G0267948, DDB_G0292160, DDB_G0286707, lmpB, atg8, DDB_G0277971, DDB_G0272192, lvsA, DDB_G0275815, DDB_G0288149, p2xE,
rab7A, DDB_G0279757, DDB_G0283567, bloc1s2, vwkA, mgp1, DDB_G0290491, atg12, DDB_G0280247
